# reduction of food intake in response to dietary excess (GO:0002023)

Organism: Homo sapiens
Source: miEAA, GO Annotations indirect mature

microRNAs (32):
- hsa-miR-1225-3p
- hsa-miR-1233-3p
- hsa-miR-1253
- hsa-miR-128-3p
- hsa-miR-1286
- hsa-miR-140-3p
- hsa-miR-185-5p
- hsa-miR-216a-3p
- hsa-miR-3150b-3p
- hsa-miR-335-5p
- hsa-miR-3665
- hsa-miR-3681-3p
- hsa-miR-3692-3p
- hsa-miR-3914
- hsa-miR-4306
- hsa-miR-4436a
- hsa-miR-4436b-3p
- hsa-miR-4632-5p
- hsa-miR-4644
- hsa-miR-4784
- hsa-miR-5000-3p
- hsa-miR-5197-3p
- hsa-miR-549a-3p
- hsa-miR-6721-5p
- hsa-miR-6735-5p
- hsa-miR-6758-5p
- hsa-miR-6807-5p
- hsa-miR-6856-5p
- hsa-miR-6879-5p
- hsa-miR-764
- hsa-miR-7843-5p
- hsa-miR-937-3p
